# cell homeostasis metabolism variant

Organism: Caenorhabditis elegans
Source: WormBase phenotype annotations
Further genes annotated only to more specific terms: 1205

Variations in the chemical reactions and pathways involved in the maintenance of a steady-state at the level of the cell compared to control.

Genes whose perturbation gives this phenotype (6):
- hst-2 (Heparan sulfate 2-O-sulfotransferase hst-2): (RNAi) WBPaper00024916
- mus-81 (Crossover junction endonuclease MUS81): (allele) WB:WBVar00250898
- smf-1 (NRAMP-like transporter smf-1): (allele) WBPaper00035485
- smf-2 (NRAMP-like transporter smf-2): (allele) WBPaper00035485
- smf-3 (NRAMP-like transporter smf-3): (allele) WBPaper00035485
- vit-6 (Vitellogenin-6): (RNAi) WBPaper00042464

Identifier: WBPhenotype:0000585
Parent terms: is a cell physiology phenotype
Child terms with annotated genes: chromosome instability (11); cell stress response variant (271); DNA metabolism variant (61); autophagy variant (55); integrity of membranous organelles defective early emb (15); chromosome segregation variant (410); organelle metabolism variant (100); cell acidification variant (10); protein metabolism variant (549); telomere homeostasis variant (9); RNA metabolism variant (24); endo lysosomal degradation pathway defective (2)
